xenobiotic catabolic process
Macaca mulatta, Gene Ontology annotations

The chemical reactions and pathways resulting in the breakdown of a xenobiotic compound, a compound foreign to the organism exposed to it, carried out by individual cells. It may be synthesized by another organism (like ampicilin) or it can be a synthetic chemical.

Identifier: GO:0042178
Synonyms: xenobiotic breakdown; xenobiotic catabolism; xenobiotic degradation
Parent terms: is a xenobiotic metabolic process; is a catabolic process
Aspect: biological process
Evidence codes: IBA biological aspect of ancestor; IEA electronic annotation; ISS sequence or structural similarity

Genes annotated directly (4):
- AKR1C1 (aldo-keto reductase family 1, member C1 (dihydrodiol dehydrogenase 1; 20-alpha (3-alpha)-hydroxysteroid dehydrogenase)): involved in, ISS
- CYP1A2 (cytochrome P450 family 1 subfamily A member 2): involved in, IBA; IEA
- CYP2C18 (cytochrome P450 family 2 subfamily C member 18): involved in, IEA; IBA
- NR1I2 (nuclear receptor subfamily 1 group I member 2): involved in, IEA; ISS

Genes annotated directly: involved in, IEA (7):
- CYP3A43 (cytochrome P450 family 3 subfamily A member 43)
- DPYD (dihydropyrimidine dehydrogenase)
- GSTM2 (glutathione S-transferase mu 2)
- GSTM4 (glutathione S-transferase mu 4)
- NUDT15 (nudix hydrolase 15)
- PRKCE (protein kinase C epsilon)
- UPP2 (uridine phosphorylase 2)

Genes annotated directly: involved in, IBA (6):
- CYP1D1 (cytochrome P450 family 1 subfamily D member 1)
- CYP1B1 (cytochrome P450 family 1 subfamily B member 1)
- CYP2C8 (cytochrome P450 family 2 subfamily C member 8)
- CYP2C76 (cytochrome P450 family 2 subfamily C member 76)
- CYP2C19 (cytochrome P450 family 2 subfamily C member 19)
- CYP1A1 (cytochrome P450 family 1 subfamily A member 1)
